MRPL16
Homo sapiens, miEAA, miRTarBase mature

microRNAs (2):
hsa-miR-155-5p, hsa-miR-3622a-3p
